Organism: Bos taurus
Source: Gene Ontology annotations
Aspect: biological process
Evidence codes: IBA biological aspect of ancestor; IEA electronic annotation

Genes annotated directly (2):
- CHMP4A (charged multivesicular body protein 4A): involved in, IEA; IBA
- CHMP5 (charged multivesicular body protein 5): involved in, IBA

Genes annotated directly: involved in, IEA (4):
- S100A10 (S100 calcium binding protein A10)
- VPS4A (vacuolar protein sorting 4 homolog A)
- FNBP1L (formin binding protein 1 like)
- PICALM (phosphatidylinositol binding clathrin assembly protein)

Further genes annotated to more specific terms (35):
- SEC16A (SEC16 homolog A, endoplasmic reticulum export factor)
- LRRK2 (leucine rich repeat kinase 2)
- TMED10 (transmembrane p24 trafficking protein 10)
- MYO18A (myosin XVIIIA)
- SEC24C (SEC24 homolog C, COPII coat complex component)
- TFG (trafficking from ER to golgi regulator)
- ARFGAP2 (ADP ribosylation factor GTPase activating protein 2)
- SEC23A (SEC23 homolog A, COPII coat complex component)
- PEF1 (penta-EF-hand domain containing 1)
- SAR1A (secretion associated Ras related GTPase 1A)
- TBC1D20 (TBC1 domain family member 20)
- DNM1 (dynamin 1)
- CIDEB (cell death inducing DFFA like effector b)
- CUL3 (cullin 3)
- MAPK15 (mitogen-activated protein kinase 15)
- SEC13 (SEC13 homolog, nuclear pore and COPII coat complex component)
- DNM2 (dynamin 2)
- ARFGAP3 (ADP ribosylation factor GTPase activating protein 3)
- SEC24A (SEC24 homolog A, COPII coat complex component)
- TMED9 (transmembrane emp24 protein transport domain containing 9)
- SCAP (SREBF chaperone)
- RAB1A (RAB1A, member RAS oncogene family)
- KLHL12 (kelch like family member 12)
- SEC23B (SEC23 homolog B, COPII coat complex component)
- PREB (prolactin regulatory element binding)
- RILP (Rab interacting lysosomal protein)
- SEC31B (SEC31 homolog B, COPII coat complex component)
- SEC24B (SEC24 homolog B, COPII coat complex component)
- AP3D1 (adaptor related protein complex 3 subunit delta 1)
- MX2 (MX dynamin like GTPase 2)
- GOLPH3L (golgi phosphoprotein 3 like)
- MX1 (MX dynamin like GTPase 1)
- SEC24D (SEC24 homolog D, COPII coat complex component)
- MIA3 (MIA SH3 domain ER export factor 3)
- SAR1B (secretion associated Ras related GTPase 1B)

GO term: vesicle budding from membrane
The evagination of a membrane, resulting in formation of a vesicle.
Identifier: GO:0006900
Synonyms: membrane evagination; vesicle biosynthesis; vesicle formation
Parent terms: is a vesicle organization; is a membrane organization; part of vesicle-mediated transport
Child terms with annotated genes: vesicle coat assembly (14); COPI-coated vesicle budding (4); Golgi vesicle budding (5); synaptic vesicle budding (5); intralumenal vesicle formation (1); COPII-coated vesicle budding (23)
